Organism: Homo sapiens
Source: miEAA, miRPathDB GO Biological process mature

microRNAs (3):
- hsa-miR-125a-5p
- hsa-miR-144-3p
- hsa-miR-221-3p

microRNA set: negative regulation of ERAD pathway
